# Lennox-Gastaut syndrome

Organism: Homo sapiens
Source: Orphanet rare diseases and associated genes

A rare, severe early-onset developmental epileptic encephalopathy characterized by the triad of intellectual impairment, multiple seizure types, and typical electroencephalography (EEG) abnormalities.

Associated genes (7):
- CACNA1A (calcium voltage-gated channel subunit alpha1 A): disease-causing germline mutation(s) (loss of function), PMID:31468518 | disease-causing germline mutation(s) (gain of function), PMID:31468518
- CHD2 (chromodomain helicase DNA binding protein 2): disease-causing germline mutation(s), PMID:23708187
- CUX2 (cut like homeobox 2): disease-causing germline mutation(s), PMID:29630738
- DNM1 (dynamin 1): disease-causing germline mutation(s), PMID:25262651 PMID:25533962
- GABRB3 (gamma-aminobutyric acid type A receptor subunit beta3): disease-causing germline mutation(s), PMID:23934111 PMID:27476654
- MAPK10 (mitogen-activated protein kinase 10): candidate gene tested, (not yet assessed) PMID:16249883
- SCN1A (sodium voltage-gated channel alpha subunit 1): disease-causing germline mutation(s), PMID:17347258 PMID:20301494 PMID:19782004

Identifier: ORPHA:2382
Parent terms: is a Neurological channelopathy of the central nervous system due to a genetic sodium channel defect; is a Neurological channelopathy of the central nervous system due to a genetic GABA receptor defect; is a Childhood-onset epilepsy syndrome; is a Rare syndromic intellectual disability without multiple congenital anomalies/dysmorphic syndrome
